Herpesvirus saimiri (strain 11): curated Gene Ontology annotations
Source: UniProt-GOA
Evidence codes: EXP inferred from experiment; IDA direct assay; IMP mutant phenotype; ISS sequence or structural similarity

RNA binding (molecular function, GO:0003723)
- EJRF1 (mRNA export factor ICP27 homolog): enables, IDA PMID:24550725; enables, EXP PMID:24550725; enables, IMP PMID:24550725

molecular adaptor activity (molecular function, GO:0060090)
- EJRF1: enables, IDA PMID:24550725; enables, EXP PMID:24550725

host cell Golgi apparatus (cellular component, GO:0044177)
- 55 (Gene 55 protein): located in, ISS

host cell cytoplasm (cellular component, GO:0030430)
- 55: located in, ISS

viral tegument (cellular component, GO:0019033)
- 55: located in, ISS
